# superoxide radicals degradation

Organism: Homo sapiens
Source: Biocyc, Enrichment Map gene sets

Genes (4):
CAT SOD2 SOD1 SOD3

Identifier: DETOX1-PWY
